# DNA strand elongation

Organism: Homo sapiens
Source: miEAA, miRPathDB Reactome mature

microRNAs (15):
- hsa-miR-1-3p
- hsa-miR-3945
- hsa-miR-885-5p
- hsa-miR-3118
- hsa-miR-34a-5p
- hsa-miR-5588-5p
- hsa-miR-4720-5p
- hsa-miR-4513
- hsa-miR-6855-3p
- hsa-miR-4799-3p
- hsa-miR-24-3p
- hsa-miR-193b-3p
- hsa-let-7b-5p
- hsa-miR-615-3p
- hsa-miR-888-3p
